# ZNF606 (zinc finger protein 606)

Organism: Homo sapiens
Source: ChEA3 tissue library, all tissues
Content: genes co-expressed with the factor in samples of this tissue

Co-expressed genes (300):
RANP4, ZNF530, ZNF440, ZNF804A, ZNF214, ZNF879, DPYD, ZNF772, DPY19L3, RP11-153M3.1, KLF3, SNRPGP9, QRFP, ZNF84, MN1, ZNF486, RAB28P5, ROBO2, ZFP62, DOCK1, SLC36A3, CTC-559E9.12, ZNF473, OR7E18P, RPL18P10,
ALOX12P1, RP11-719L21.1, OR4A4P, OR4A19P, SETSIP, OR7E23P, FAM47C, OR11G1P, OR2AD1P, RP11-205M3.1, OR4A47, OR7E111P, PDLIM1P1, FAM124B, OR7E158P, OR7E31P, ZNF665, EIF2S2P5, OR7E46P, GS1-388B5.1, OR7E21P, OR7E43P, OR2W5, LRFN2, VDAC1P3,
DHX9P1, NPM1P14, OR7E47P, GPR135, RBM20, RP11-173A8.2, OR7E106P, VDAC1P2, OR7E24, KCNB1, RP3-449O17.1, OR7E109P, OR1N2, KCNA3, EIF2S2P2, ZSCAN2, NUP54, NPM1P17, MLLT11, EEF1A1P32, CEACAM20, ANK2, DAPL1, AC213203.1, SLC18A1,
RPL31P58, ADD2, OTUD3, ENO4, FRMPD4, ATP5F1CP1, DPYSL2, SNRK, TUBA1A, CTB-52I2.4, GDAP1, CCDC150P1, DPYSL5, MRPS31P2, NWD2, KCNQ3, DCAF5, RP11-226E21.4, TMEM167A, AC024560.3, BNIP3P26, PLCB1, WSB1, FLJ42102, TNXA,
FAM135B, CADM2, NLGN3, RNF182, ZNF195, FXYD6, NREP, FAM227A, EFR3B, KLHL7, PLA2G5, FBLN7, AL365202.1, FAM20A, FNBP1L, SRP9, MORN4, RNASE10, VN1R83P, NKAIN2, TULP3, GSTA4, IL17RD, RBM41, FZD3,
ZNF260, SNTG2, LRRC74BNL, AC008565.1, RP11-385J1.3, ATP6V0D2, SESN3, SSBP2, NOVA1, FAM169BP, KIR3DX1, AHI1, SERP2, ST8SIA1, TSPYL5, C18orf32, ZPBP2, RFX3, STK3, RP4-614C10.1, TSPAN5, HLX, KIAA2012, TPT1P12, PTRH1,
TOX3, ZNF92, PRMT2, VCF2, PIAS2, VXN, ZNF91, FCHO2, DBR1, SGCB, RP11-687F6.4, ZNF675, SLC25A26, PRICKLE2, MARCHF6, EDC4, TENM4, TUBB2B, SLC30A7, RP11-1264N5.1, WDR47, CTC-498M16.3, TAF2, CNTNAP3B, CEP192,
PCDHB14, ARL9, C3orf70, STXBP4, CCDC90B, ZNF500, UGGT2, PLXNA4, ZNF815P, ADCY4, METAP1D, FRG1HP, AC025335.1, PCDHB2, THAP12P9, ZNF723, FBXO16, RP11-17M15.2, ZNF826P, PCDH11X, TTC3, ZNF714, GCOM1, YWHAQ, ZNF506,
TSG101, IFT38, FOXO3B, RP11-886H22.1, AMER2, NEK1, AKT3, ARMCX3, INIP, TNKS, FAM76A, JAKMIP2, TAF7, ERC2, ATAT1, CRMP1, USP9Y, DCX, FAM184B, SYNE4, CD200, UBXN2A, LCOR, AOX2P, CHRM5,
IZUMO2, RUFY3, CTD-2323K18.2, PPFIA2, PPP1R9A, TBCK, ZNF286B, ZNF663P, OR7E13P, PCDHGA8, PAK3, HDAC8, CATSPERD, AC004076.7, ZSCAN30, TM2D3, SOX11, ZC4H2, FAM163A, ZNF426, SPDYE3, RP11-29O6.2, POU3F3, OR52T1P, RO60,
CNOT7, HNRNPA1P76, TRDMT1, PDE6A, MAGED1, ZKSCAN1, RGPD5, CSMD3, SRGAP3, ATL1, SPAG16, ZNF891, RP11-76E16.2, AL356289.1, ZNF776, TBP, ZNF233, LRRC37B, KCNK1, DPY19L2P4, ZNF570, LDHAL6CP, PTBP2, INSL6, MAP1B,
CATIP, REDIC1, CTD-2290C23.1, TRMT44, UBE2Q2P2, MAGED2, UNC5D, ZNF285, LTO1, ZNF737, PRKAB1, SANBR, UBE2E3, GABARAPL2, IFT43, CDKL3, GRPEL2, ORC4, RP11-545E8.1, LINC02210, OR7D2, SLA, ZNF382, MAGED4B, SRSF6
